# hypogonadotropic hypogonadism 14 with or without anosmia

Organism: Homo sapiens
Source: Alliance of Genome Resources disease annotations
Evidence codes: IAGP association of genotype and phenotype

A hypogonadotropic hypogonadism that has material basis in heterozygous mutation in the WDR11 gene on chromosome 10q26.

Associated genes (1):
- WDR11 (WD repeat domain 11): implicated, IAGP

Identifier: DOID:0090087
Synonyms: HH14
Parent terms: is a autosomal dominant disease; is a hypogonadotropic hypogonadism; is a Olfaction Disorders
